Disease: Autosomal dominant Charcot-Marie-Tooth disease type 2O
Species: Homo sapiens
Database: Orphanet rare diseases and associated genes
Description: A rare, genetic, subtype of autosomal dominant Charcot-Marie-Tooth disease type 2 characterized by early childhood-onset of slowly progressive, predominantly distal, lower limb muscle weakness and atrophy, delayed motor development, variable sensory loss, and pes cavus in the presence of normal or near-normal nerve conduction velocities. Additional variable features may include proximal muscle weakness, abnormal gait, arthrogryposis, scoliosis, cognitive impairment, and spasticity.
Identifier: ORPHA:284232
Parent terms: is a Autosomal dominant Charcot-Marie-Tooth disease type 2

Associated genes (1):
- DYNC1H1 (dynein cytoplasmic 1 heavy chain 1): disease-causing germline mutation(s), PMID:20301462 PMID:21820100
